modification of postsynaptic actin cytoskeleton
Sus scrofa, Gene Ontology annotations

Any process that modifies the structure of a postsynaptic actin cytoskeleton.

Identifier: GO:0098885
Synonyms: postsynaptic actin cytoskeleton remodelling
Parent terms: is a modification of postsynaptic structure
Aspect: biological process
Evidence codes: IBA biological aspect of ancestor; IEA electronic annotation

Genes annotated directly (5):
- CAP1 (cyclase associated actin cytoskeleton regulatory protein 1): involved in, IEA
- RSL1D1 (ribosomal L1 domain containing 1): involved in, IBA
- WASF3 (WASP family member 3): involved in, IEA
- SPTB (spectrin beta, erythrocytic): involved in, IEA
- CTTN (cortactin): involved in, IBA
